# Behavior Therapy

Organism: Homo sapiens
Source: Harmonizome dataset HuGE Navigator Gene-Phenotype Associations
Set type: phenotype
Association: gene-phenotype associations by automated GWAS curation
Measurement: genetic association by text-mining

Genes (17):
ADRB3 APOB CETP CHRNA3 CHRNA5 CLOCK CYP2B6 DRD4 FADS2 INSIG2 LIPC PER2 PGS1 PNMT SIRT1 SLC6A3 SLC6A4
